Disease: autosomal dominant nonsyndromic deafness 36
Species: Mus musculus
Database: Alliance of Genome Resources disease annotations
Description: An autosomal dominant nonsyndromic deafness that is characterized by postlingual onset with flat or gently downsloping audioprofiles and has material basis in mutation in the TMC1 gene on chromosome 9q21.
Identifier: DOID:0110563
Synonyms: autosomal dominant deafness 36; autosomal dominant nonsyndromic hearing loss 36; DFNA36
Parent terms: is a autosomal dominant nonsyndromic deafness
Evidence codes: IEA electronic annotation; TAS traceable author statement

Associated genes (1):
- Tmc1 (transmembrane channel-like gene family 1): implicated, TAS (Tmc1<Mhdabth>); TAS (Tmc1<dn>); TAS (Tmc1<dn>) PMID:7719036 | implicated via orthology, IEA based on TMC1 (Hsa)
